glycerol-3-phosphate shuttle
Homo sapiens, Biocyc, Enrichment Map gene sets

Identifier: PWY-6118

Genes (1):
GPD1
